Gene set: TAF6
Organism: Saccharomyces cerevisiae
Source: Enrichr library PPI Hub Proteins
Set type: proteins that physically interact with the named protein or belong to its complex
Resource: http://amp.pharm.mssm.edu/X2K

Genes (123):
HTZ1, PUB1, SPT8, MBD3, RAN, RTT106, SWI4, GIS1, GTF2E1, HAP2, PYRF, SH3KBP1, SIN3A, SET3, TAF7, TBPL1, PSK1, HTB2, ALL1, SMARCC2, UBP8, SPT3, TAF5, GSK3B, AFT1,
MED7, NFYC, SGF73, MGM1, RSC58, TAF12B, NGG1, SWI1, HHF1, ADA2, RIM13, TAF6, TAF12, RLF2, TEF4, YAP1, TAF11, SRB6, ADH4, TAF3, HSC82, TRA1, IDI1, YTA7, CHD3,
SMARCC1, HOS3, LSM1, RBBP4, TAF4, RPL4A, RTG1, TAF2, HDAC1, SUS1, RPL7A, SMARCB1, RIO1, GTF2A1, TAF9, USF1, NR1D2, TAF10, BDF1, SPT15, MSN2, LUC7, MES1, HUL4, TAF1,
NCOR1, MED1, NFYB, SWI6, ICE2, RBBP7, SMARCA2, MOB1, HFI1, CIITA, TAF8, SNF2, THP1, HEM13, VIP1, MCM1, CRZ1, MAPK1, SSE1, SIS1, SAP30, RCN2, MSN4, SGF29, HTB1,
RPL20A, TAF13, RPL10, RSC4, NFYA, ASF1, SETD7, SPT20, HHT1, CDC31, TP53, RNA14, HDAC2, CM, GFD1, ADR1, AT4G31720, HSP104, GCN5, MAPK14, VAS1, SPT7, RELA
